Organism: Bos taurus
Source: Gene Ontology annotations
Aspect: biological process
Further genes annotated only to more specific terms: 311
Evidence codes: IBA biological aspect of ancestor; IEA electronic annotation; ISS sequence or structural similarity

Genes annotated directly (1):
- KLHL3 (kelch like family member 3): involved in, ISS; IBA

Genes annotated directly: involved in, IEA (4):
UMOD, SLC4A11, WNK3, WNK4

GO term: monoatomic ion homeostasis
Any process involved in the maintenance of an internal steady state of monoatomic ions within an organism or cell. Monatomic ions (also called simple ions) are ions consisting of exactly one atom.
Identifier: GO:0050801
Parent terms: is a chemical homeostasis
Child terms with annotated genes: intracellular monoatomic ion homeostasis (277); monoatomic cation homeostasis (307); monoatomic anion homeostasis (6)
